# Amino Acid Metabolism, Inherited Disorders

Organism: Homo sapiens
Source: DisGeNET, curated associations
Class: Disease or Syndrome

Associated genes (13):
- AHCY (adenosylhomocysteinase): score 0.30; CTD; 1 papers
- ARG1 (arginase 1): score 0.30; CTD; 1 papers
- GAMT (guanidinoacetate N-methyltransferase): score 0.30; CTD; 1 papers
- GCLC (glutamate-cysteine ligase catalytic subunit): score 0.30; CTD; 1 papers
- MAT1A (methionine adenosyltransferase 1A): score 0.30; CTD; 2 papers
- ALDH6A1 (aldehyde dehydrogenase 6 family member A1): score 0.30; CTD; 1 papers
- PRODH (proline dehydrogenase 1): score 0.30; CTD; 1 papers
- PSPH (phosphoserine phosphatase): score 0.30; CTD; 1 papers
- XPC (XPC complex subunit, DNA damage recognition and repair factor): score 0.30; CTD; 1 papers
- SLC7A7 (solute carrier family 7 member 7): score 0.30; CTD; 1 papers
- SECISBP2 (SECIS binding protein 2): score 0.30; CTD; 1 papers
- EIF2AK4 (eukaryotic translation initiation factor 2 alpha kinase 4): score 0.30; CTD; 1 papers
- D2HGDH (D-2-hydroxyglutarate dehydrogenase): score 0.30; CTD; 1 papers

UMLS: C0750905
